Organism: Homo sapiens
Source: ChEA3 tissue library, all tissues
Content: genes co-expressed with the factor in samples of this tissue

Co-expressed genes (300):
HOXA10 HOXA5 FAM30B FAM30C HOXA6 CD164 CD34 MYB HHEX SPINK2 FLT3 CAT MACROH2A1 HOXA3 HOXA11 HOXA7 GOLGA8J C3orf80 RPS2 HTR1F CYTL1 P2RX1 CRYGD GOLGA8N IGHJ2P
PRSS57 PRKG2 IGHJ1 ZFP36L2 PCDHGA10 FOXC1 INKA1 RPS4X STING1 HOXB6 HOXB2 RNF220 ATP8B4 CTBP2P6 TARBP1 HOXB3 HOXA13 NFE2 IL12A SEC63P2 GAPT PRAM1 UBA7 SYK CERKL
IRS4 ARMH1 MSRB3 HOXD13 ZNF703 ADAM28 TEC HOXA4 ADHFE1 ARHGDIB RAB44 HOXD11 MPL ANGPT1 TRPC2 CRHBP KCNK17 H1-10 RP11-160A9.3 BTF3 RPS8 LAIR1 RPS2P46 ADA KLK14
CARD8 ACADS SPNS3 SPN AC012314.1 AC012314.2 AC012314.3 AC012314.4 AC012314.5 AC012314.6 SERPINB1 LYSMD2 LRRC75A TAF9P3 SMIM24 TRBVB CD74 C1QBP STAG3L3 RP11-420K14.2 HSH2D AK2 ERG HLX LSM7
LMO2 RP11-420K14.3 RPS6 RP6-24A23.6 DUS3L RPL10A GATA2 CH17-13I23.1 RHEX GNA15 TMEM220 RPL29 LAT2 MFNG YBX3 ESX1 GNAI1 CLEC11A SMIM3 DGLUCY CLINT1 BTK EEF1G VAMP8 PROM1
WRNIP1 EREG MZT2B BNIP3P41 RPL12 EGFL7 C5orf58 ST8SIA6 NENF FAM216A RCSD1 RUNX2 CH507-236L23.2 CH507-338C24.2 RPS3A TRABD PRDM13 BSPRY NPR3 IRF2BP1 GOPC FES RNPS1 RUNX1 KLHL15
MRPL16 MANBA CDK6 RP11-262D11.2 RSRP1 RNASE2 SLA2 SLC39A3 ZNF324B TSPAN32 CARD19 GCSAML FAM117A LOC102724594 ZBED3 PYCR3 RGS19 GOLGA8M SEPTIN6 ULK4P3 DIPK1B RPL18 IGHJ3 TALDO1 ME3
LYL1 SDHAF1 IMP3 FUT4 MEN1 PCGF6 HOXC4 CTD-3092A11.1 ZFP57 ETS2 ACSS1 HOXB8 SRSF9 SCAND1 IQGAP2 CTSO LRRC70 C9orf43 TNFSF13 TFEC NT5M BAHCC1 KRTAP12-3 HLA-DRB4 DYTN
TEX22 RASSF1 ATAD3A RPS28P7 IMPDH2 SLFN11 NRIP1 COMMD7 YDJC TMED3 RNASEH2C NME2 GUCY1A1 CBFA2T3 STUB1 MAZ CDKN2A PYCARD ZNF503 RBM39 ELAC2 ULK3 PRSS21 GMFG ORAI3
ARL6IP4 TPT1 ANKRD28 STAG3L1 HOXD10 NPW TNFSF4 EMID1 TOP1MT RFLNB FGFR1OP2 CTD-2547E10.6 RPS15 AC013429.4 CD244 IRF2BP2 HOXB9 RPL5 RP11-69L16.5 EAF2 THOC6 MRPL4 COMMD3 SNRPB SNRPA
MAPKAPK3 PAN3 SCRN2 AIF1 MRPS34 LTC4S RPL3 LUZP6 HLA-DMA ABHD14B SVOPL NGLY1 AFF1 SPPL2B RP11-766H1.1 GEMIN4 RP11-798K23.5 RPS2P5 KLF10 PWP2 TAPT1 RP4-614C10.3 SSBP4 RBM42 AC010970.2
KATNB1 RPL18A RBM3 MEIS1 PSMG1 CPA3 AKR7A2 COQ8A ISL2 PARVG CDT1 CCDC85B SLC38A10 SF3A2 RP11-364L4.1 RPS4XP9 DPY19L2 PLA2G4A TXNRD3 AFF3 AVP H3-3B TBXAS1 CALHM6 ARMC5

Transcription factor: HOXA9 (homeobox A9)
